Gene list: PMC7299312-pgen.1008601.s013.xlsx-NUP UP All treatments-Unnamed 12
Species: Homo sapiens
Database: Enrichr library Rummagene signatures
Study: PMC7299312
Set type: gene sets mined from supplementary tables of open-access papers
Resource: https://rummagene.com/

Labelled up (50):
ADAMTSL4, ANG, ANPEP, ANTXR2, APCDD1, BABAM2, BASP1, BNIP3, CAB39L, CD276, CD59, CFD, CISH, COLGALT1, CREB3L2, DIAPH2, EBF1, ENDOD1, ERO1A, FBXL3, GADD45G, GK5, HIPK3, IGSF10, KATNAL1,
MORF4L2, MSN, MT1X, MT2A, P4HA3, PCBD1, PDE8A, PLBD2, PRDX4, PRXL2A, RAI2, SGCB, SGPL1, SLC31A2, SNX24, SPTBN1, STK38L, TEX2, TIMP4, TRAK2, TSPAN13, TSPO, VAT1, WDR1, WIPI1
